Organism: Bos taurus
Source: Gene Ontology annotations
Aspect: molecular function
Evidence codes: IBA biological aspect of ancestor; IEA electronic annotation; ISS sequence or structural similarity

Genes annotated directly (1):
- COQ3: enables, IEA; ISS; IBA

GO term: polyprenyldihydroxybenzoate methyltransferase activity
Catalysis of the reaction: a 3,4-dihydroxy-5-all-trans-polyprenylbenzoate + S-adenosyl-L-methionine = a 3-methoxy,4-hydroxy-5-all-trans-polyprenylbenzoate + S-adenosyl-L-homocysteine + H+.
Identifier: GO:0010420
Synonyms: 3,4-dihydroxy-5-polyprenylbenzoic acid O-methyltransferase activity
Parent terms: is a S-adenosylmethionine-dependent methyltransferase activity
